benzene metabolic process
Homo sapiens, Gene Ontology annotations

The chemical reactions and pathways involving benzene, C6H6, a volatile, very inflammable liquid, contained in the naphtha produced by the destructive distillation of coal, from which it is separated by fractional distillation.

Identifier: GO:0018910
Synonyms: benzene metabolism
Parent terms: is a benzene-containing compound metabolic process; is a hydrocarbon metabolic process
Aspect: biological process
Evidence codes: TAS traceable author statement

Genes annotated directly (1):
- CYP2E1 (cytochrome P450 family 2 subfamily E member 1): involved in, TAS
